Organism: Homo sapiens
Source: Gene Ontology annotations
Aspect: biological process
Evidence codes: IEA electronic annotation; IMP mutant phenotype

Genes annotated directly (2):
- HSD11B2 (hydroxysteroid 11-beta dehydrogenase 2): involved in, IEA
- CYP11B2 (cytochrome P450 family 11 subfamily B member 2): involved in, IMP PMID:14614232

GO term: regulation of blood volume by renal aldosterone
The process in which the hormone aldosterone decreases the rate of diuresis and natriuresis resulting in increased blood volume.
Identifier: GO:0002017
Synonyms: aldosterone mediated regulation of blood volume; renal regulation of blood volume by aldosterone
Parent terms: is a regulation of systemic arterial blood pressure by hormone; is a positive regulation of systemic arterial blood pressure
